NR3C1 (nuclear receptor subfamily 3 group C member 1)
Homo sapiens, ChEA3 tissue library, colon

Content: genes co-expressed with the factor in samples of this tissue

Co-expressed genes (300):
ITGA4, KLF7, DOCK10, DPYD, CLMP, CDK14, ARHGEF6, ZEB2, DDR2, SPART, PRDM2, FBN1, RBMS1, SULF1, TLE4, ATP10D, MEF2A, FBLN5, PDGFRA, DOCK11, LYST, PLXDC2, ZNF134, GIT2, PNRC1,
CCDC80, GAS7, CELF2, FHIP2A, DSE, DLC1, FGF2, DCN, ITPR1, MDFIC, TSPYL5, CSGALNACT2, CYLD, ZNF25, SLFN5, CPED1, ARID5B, JAZF1, SDC2, ELL2, VCAN, EHD3, CDH11, SLC8A1, AKT3,
PDE1C, LPAR1, RGL1, QKI, AFF1, HIVEP2, PIK3CG, HEG1, NCOA3, CREBRF, SLIT2, ATP10A, ST8SIA4, ANTXR1, MBNL1, HACD4, IL7R, RAB30, GPC6, ABCA1, SGCE, ARSB, RFTN1, XRN1, ZEB1,
CACNA2D1, SLIT3, GREM1, HMCN1, ARHGAP20, CDC42EP3, FILIP1L, HIVEP1, FNBP1, NCOA1, TBC1D9, BASP1, CYBRD1, FGL2, WIPF1, ADGRL2, MAP1A, FAP, PTPRM, ATP2B4, TSHZ3, PRKG1, GNB4, ZBTB4, PAPPA,
EMB, ATXN7, FSTL1, SLFN11, ALPK2, TPM1, RASSF2, SNAI2, CPQ, SSH2, OGFRL1, SLFN12, RORA, DZIP1, PELI2, SVEP1, CHL1, CEP85L, POPDC1, AC013264.1, NEK7, PRRX1, DOCK2, MARF1, WNK1,
ADAMTS1, ANTXR2, RAB8B, SYNC, ARMCX1, ENTPD1, SLC12A6, KLF12, EVC, LIFR, MFAP5, PRKD1, SPOCK1, UTRN, CALHM5, STK17B, ELMO1, LOX, COBLL1, SGCD, FCHSD2, FAT4, RAB31, THBS2, GLIPR1,
NTM, MICU3, SFMBT2, CLIP4, ATP8B2, TACC1, IRAG1, ANKRD44, DNAAF9, CREB3L2, SGCB, SCN9A, FRMD6, ZNF354C, ANGPTL2, RP11-272L13.4, EID1, NCKAP1L, FAM13B, STARD13, MMP2, ANGPT1, PJA2, ABCD2, PARVA,
TWIST2, MYADM, PDE5A, LDLRAD4, SNX18, CLIC4, MRAS, PHACTR2, LHFPL6, VEGFC, ADAM12, ITSN2, CERKL, PKD2, CLEC2B, VGLL3, SH3BGRL, MAP1B, ALDH1L2, PTPRC, PHF21A, NAV1, PALM2AKAP2, COL14A1, LAMC1,
PARP8, DOCK8, BMPR2, IFI16, SATB1, CCDC88A, CLIP3, GUCY1B1, RGS2, GVINP1, RECK, LPXN, ARHGAP31, ECM2, MYO5A, MACF1, SEC31A, BCL2, DGKI, RBL2, DIPK1A, INHBA, MYOCD, DAPK1, LIX1L,
CYRIA, EPS15, MN1, PLPP3, ANK2, ZFP28, CCSER2, CALD1, GPR68, KATNAL1, TLN1, BACH1, SERINC1, KAT2B, SRGN, NAP1L5, HCFC2, ANKRD12, EPB41L3, NEXN, SEC24D, RBPJ, PRKCA, RNF38, CDH2,
RPS20P20, CCDC69, MTRNR2L8, PDGFC, CBLB, SOS1, CYP1B1, NID2, NCAM2, XYLT1, PLXNC1, EDIL3, ITGBL1, SPARCL1, TBC1D5, SLA, NIBAN1, PLEKHO1, FERMT2, IKZF1, DAB2, ETS1, RCBTB2, CPEB4, COL12A1,
RP11-762B21.5, AR, MS4A6A, CFH, RASSF5, CD84, HIF1A, EML1, EPG5, SECISBP2L, CHRM2, SHISAL1, DENND3, YPEL5, NOTCH2, EP300, TMEM47, WI2-1896O14.1, MBNL2, MAML2, ITGB1P1, RESF1, STX7, KCNK2, ZC3H7A
